Organism: Homo sapiens
Source: Harmonizome dataset HMDB Metabolites of Enzymes
Set type: metabolite
Association: protein-metabolite associations by manual literature curation
Measurement: association by literature curation

Genes (8):
- ABCB1 (ATP binding cassette subfamily B member 1)
- CYP3A4 (cytochrome P450 family 3 subfamily A member 4)
- CYP3A5 (cytochrome P450 family 3 subfamily A member 5)
- CYP3A7 (cytochrome P450 family 3 subfamily A member 7)
- FGF2 (fibroblast growth factor 2)
- FKBP1A (FKBP prolyl isomerase 1A)
- MTOR (mechanistic target of rapamycin kinase)
- SLCO1B1 (solute carrier organic anion transporter family member 1B1)

Gene set: Sirolimus
Link: http://www.hmdb.ca/metabolites/HMDB15015
